PMC2704234__F3
Homo sapiens, Harmonizome dataset PFOCR Pathway Figure Associations 2024

Immune activation induced by Beta-glucans (Pathway Figure Optical Character Recognition, )

Study: PMC2704234
Link: https://pfocr.wikipathways.org/figures/PMC2704234__F3.html
Set type: pathway
Association: protein-pathway associations extracted from figures in published literature
Measurement: association by literature curation

Genes (7):
CARD9 MYD88 SYK TLR2 TLR4 TLR6 TRAF6
